# establishment of blood-brain barrier

Organism: Bos taurus
Source: Gene Ontology annotations
Aspect: biological process
Evidence codes: IEA electronic annotation

Establishment of the barrier between the blood and the brain. The cells in the brain are packed tightly together preventing the passage of most molecules from the blood into the brain. Only lipid soluble molecules or those that are actively transported can pass through the blood-brain barrier.

Genes annotated directly (2):
- TNFRSF1A (TNF receptor superfamily member 1A): involved in, IEA
- LSR (lipolysis stimulated lipoprotein receptor): involved in, IEA

Further genes annotated to more specific terms (1):
CLDN3

Identifier: GO:0060856
Synonyms: establishment of BBB; establishment of blood/brain barrier
Parent terms: is a cell development; part of central nervous system development
Child terms with annotated genes: establishment of endothelial blood-brain barrier (1)
